# Ataxia-telangiectasia

Organism: Homo sapiens
Source: Enrichr library Rare Diseases GeneRIF ARCHS4 Predictions
Set type: genes associated with a disease
Resource: https://www.ncbi.nlm.nih.gov/gene/about-generif

Genes (200):
CDC20, HNRNPUL1, LRRC59, PLK1, TOPBP1, HDGF, TPX2, TTK, HCFC1, NCAPG2, ECT2, ESPL1, NSUN2, SFPQ, STIL, ARHGAP11A, MYBBP1A, DHX9, CCNF, RACGAP1, NOP14, FBXO5, GART, HNRNPF, PPM1G,
SMC2, GATAD2A, CDCA8, FANCI, IPO5, RAD51AP1, STIP1, LIG1, NAA50, PFAS, NDC1, UBA2, EXO1, NUP205, KPNB1, PRKDC, TTF2, SSRP1, DDX21, NUP210, TYMS, YBX1, PKMYT1, HEATR1, LMNB1,
XPO1, LRPPRC, NCAPG, MTHFD1, INCENP, ASPM, GCN1, CKAP5, CTPS1, DTL, CAD, IQGAP3, CEP55, TACC3, PLK4, TMPO, CDCA5, CIP2A, MCM3, DHX15, DHFR, CCNB1, WDHD1, NEMP1, KHSRP,
POLE, KIF23, NUP188, CSE1L, HJURP, MASTL, TFDP1, AHCY, CCT3, TCOF1, RCC2, AURKB, SKA3, MYBL2, MCM2, POLD1, KIF22, HNRNPA3, DHX37, HNRNPL, SMC4, EIF3A, ANAPC1, HNRNPU, TCF3,
FEN1, PRPF8, NCAPD3, SMC1A, WDR5, RUMY4, NONO, ATAD2, VARS1, ZWINT, PAICS, LARP1, CDC25A, POLA1, NUSAP1, XRCC5, PA2G4, E2F1, BUB1, CNOT1, TCF19, RRM1, TRIM28, NCAPH, TOP2A,
DEK, MCM10, CHAF1A, PTBP1, SYNCRIP, XPO5, MELK, SERBP1, TIMELESS, CCT7, CDC6, MKI67, NUP153, CDCA2, U2AF2, RRP1B, MCM7, FOXM1, ILF3, SMARCC1, EIF3B, BAZ1B, BLM, SMPD4, TRRAP,
SF3B3, XPOT, DEPDC1, KIF14, RRM2, PARP1, G3BP1, HNRNPA2B1, CDC45, NOLC1, PCNA, SPAG5, MCM4, RFC3, KIFC1, HUWE1, RCC1, LMNB2, KIF2C, CCNA2, KIF4A, ORC1, HNRNPAB, MDC1, CCT5,
HASPIN, SHCBP1, KIF11, KIF20A, DDX11, NSD2, ALYREF, EIF4G1, NCAPD2, SUPT16H, SRSF1, KIF15, PRC1, HSPD1, BUB1B, CHD4, MCM5, SNRNP200, TICRR, ETF1, RAD54L, TSR1, SRPK1, IPO7, RFWD3
